# GO0031642 negative regulation of myelination

Organism: Rattus norvegicus
Source: miEAA, miRWalk GO mature

microRNAs (3):
- rno-miR-21-5p
- rno-miR-132-3p
- rno-miR-494-3p
